# spermine synthase activity

Organism: Rattus norvegicus
Source: Gene Ontology annotations
Aspect: molecular function
Evidence codes: IBA biological aspect of ancestor; IEA electronic annotation; IMP mutant phenotype; ISO sequence orthology

Catalysis of the reaction: S-adenosylmethioninamine + spermidine = 5'-methylthioadenosine + spermine.

Genes annotated directly (2):
- Smsl1 (spermine synthase like 1): enables, IMP PMID:8494549; IEA; IBA; ISO
- Sms (spermine synthase): enables, IMP PMID:8494549; IEA; ISO

Identifier: GO:0016768
Parent terms: is a transferase activity, transferring alkyl or aryl (other than methyl) groups
